# PMC3294376 F4

Organism: Homo sapiens
Source: Enrichr library PFOCR Pathways 2023
Set type: genes read from a pathway figure of a published paper
Resource: https://pfocr.wikipathways.org/

Genes (9):
- CRTC2 (CREB regulated transcription coactivator 2)
- G6PC1 (glucose-6-phosphatase catalytic subunit 1)
- INS (insulin)
- INS2
- IRS1 (insulin receptor substrate 1)
- OGT (O-linked N-acetylglucosamine (GlcNAc) transferase)
- PDK1 (pyruvate dehydrogenase kinase 1)
- PLCB1 (phospholipase C beta 1)
- SP1 (Sp1 transcription factor)

Study: PMC3294376
